# trophoblastic neoplasm

Organism: Rattus norvegicus
Source: Rat Genome Database disease ontology annotations
Evidence codes: ISO sequence orthology

A germ cell and embryonal cancer that derives from trophoblastic tissue.

Genes annotated directly (2):
- Ang (angiogenin): ISO PMID:12705339
- Kiss1 (KiSS-1 metastasis-suppressor): ISO PMID:16757546

Further genes annotated to more specific terms (16):
- Cga (glycoprotein hormones, alpha polypeptide)
- Eftud2 (elongation factor Tu GTP binding domain containing 2)
- Fgf8 (fibroblast growth factor 8)
- Gpc3 (glypican 3)
- Igf2 (insulin-like growth factor 2)
- Insr (insulin receptor)
- Khdc3 (KH domain containing 3, subcortical maternal complex member)
- Mei1 (meiotic double-stranded break formation protein 1)
- Mlh1 (mutL homolog 1)
- Mmp2 (matrix metallopeptidase 2)
- Msh2 (mutS homolog 2)
- Pdgfb (platelet derived growth factor subunit B)
- Pdgfrb (platelet derived growth factor receptor beta)
- Pou5f1 (POU class 5 homeobox 1)
- Timp3 (TIMP metallopeptidase inhibitor 3)
- Top6bl (TOP6B like initiator of meiotic double strand breaks)

Identifier: DOID:4085
Synonyms: Trophoblast Cancer; trophoblast cancers; Trophoblastic Cancer; Trophoblastic Cancers; trophoblastic neoplasms; Trophoblastic Tumor
Parent terms: is a germ cell and embryonal cancer; is a Germ Cell and Embryonal Neoplasms; is a Neoplastic Pregnancy Complications
Child terms with annotated genes: gestational trophoblastic neoplasm (10); choriocarcinoma (7)
